Organism: Homo sapiens
Source: Harmonizome dataset GeneRIF Biological Term Annotations
Set type: biological term
Association: gene-biological term associations from literature-supported statements describing functions of genes
Measurement: association by literature curation

Genes (99):
- ABCA4 (ATP binding cassette subfamily A member 4)
- ABCB1 (ATP binding cassette subfamily B member 1)
- ACVR2A (activin A receptor type 2A)
- ARHGAP29 (Rho GTPase activating protein 29)
- ARNT2 (aryl hydrocarbon receptor nuclear translocator 2)
- AXIN2 (axin 2)
- BARX1 (BARX homeobox 1)
- BHMT (betaine--homocysteine S-methyltransferase)
- BHMT2 (betaine--homocysteine S-methyltransferase 2)
- BIRC7 (baculoviral IAP repeat containing 7)
- BMP2 (bone morphogenetic protein 2)
- BMP4 (bone morphogenetic protein 4)
- BPIFA1 (BPI fold containing family A member 1)
- CBS (cystathionine beta-synthase)
- CDH1 (cadherin 1)
- CDKN1C (cyclin dependent kinase inhibitor 1C)
- CLPTM1L (CLPTM1 like)
- COL11A1 (collagen type XI alpha 1 chain)
- COL11A2 (collagen type XI alpha 2 chain)
- COL2A1 (collagen type II alpha 1 chain)
- CRISPLD1 (cysteine rich secretory protein LCCL domain containing 1)
- CRISPLD2 (cysteine rich secretory protein LCCL domain containing 2)
- CUBN (cubilin)
- DHFR (dihydrofolate reductase)
- DVL2 (dishevelled segment polarity protein 2)
- EGFR (epidermal growth factor receptor)
- EVC (EvC ciliary complex subunit 1)
- EVC2 (EvC ciliary complex subunit 2)
- FAF1 (Fas associated factor 1)
- FGF1 (fibroblast growth factor 1)
- FGF10 (fibroblast growth factor 10)
- FGF12 (fibroblast growth factor 12)
- FGF18 (fibroblast growth factor 18)
- FGF3 (fibroblast growth factor 3)
- FGF7 (fibroblast growth factor 7)
- FGFR1 (fibroblast growth factor receptor 1)
- FOXE1 (forkhead box E1)
- FOXF2 (forkhead box F2)
- FST (follistatin)
- GABRB3 (gamma-aminobutyric acid type A receptor subunit beta3)
- GAD1 (glutamate decarboxylase 1)
- GJA1 (gap junction protein alpha 1)
- GREM1 (gremlin 1, DAN family BMP antagonist)
- INHBA (inhibin subunit beta A)
- IRF6 (interferon regulatory factor 6)
- JAG2 (jagged canonical Notch ligand 2)
- LEF1 (lymphoid enhancer binding factor 1)
- LRP5 (LDL receptor related protein 5)
- MAFB (MAF bZIP transcription factor B)
- MED25 (mediator complex subunit 25)
- MICA (MHC class I polypeptide-related sequence A)
- MID1 (midline 1)
- MIR140 (microRNA 140)
- MMP9 (matrix metallopeptidase 9)
- MN1 (MN1 proto-oncogene, transcriptional regulator)
- MSX1 (msh homeobox 1)
- MTHFD1 (methylenetetrahydrofolate dehydrogenase, cyclohydrolase and formyltetrahydrofolate synthetase 1)
- MTHFR (methylenetetrahydrofolate reductase)
- MTR (5-methyltetrahydrofolate-homocysteine methyltransferase)
- MYF5 (myogenic factor 5)
- MYH14 (myosin heavy chain 14)
- MYH9 (myosin heavy chain 9)
- NAT1 (N-acetyltransferase 1)
- NECTIN1 (nectin cell adhesion molecule 1)
- NECTIN2 (nectin cell adhesion molecule 2)
- NOG (noggin)
- PAX3 (paired box 3)
- PAX7 (paired box 7)
- PAX9 (paired box 9)
- PDGFC (platelet derived growth factor C)
- PDGFRA (platelet derived growth factor receptor alpha)
- PKD1L3 (polycystin 1 like 3, transient receptor potential channel interacting)
- RBM10 (RNA binding motif protein 10)
- RFC1 (replication factor C subunit 1)
- ROR2 (ROR family WNT receptor 2)
- RPL5 (ribosomal protein L5)
- RYK (receptor like tyrosine kinase)
- SATB2 (SATB homeobox 2)
- SHH (sonic hedgehog signaling molecule)
- SLC19A1 (solute carrier family 19 member 1)
- SOX9 (SRY-box transcription factor 9)
- SPP1 (secreted phosphoprotein 1)
- SPRY2 (sprouty RTK signaling antagonist 2)
- STK32B (serine/threonine kinase 32B)
- SUMO1 (small ubiquitin like modifier 1)
- TBX22 (T-box transcription factor 22)
- TCN2 (transcobalamin 2)
- TCOF1 (treacle ribosome biogenesis factor 1)
- TERT (telomerase reverse transcriptase)
- TFAP2A (transcription factor AP-2 alpha)
- TGFA (transforming growth factor alpha)
- TGFB1 (transforming growth factor beta 1)
- TGFB3 (transforming growth factor beta 3)
- TIMP2 (TIMP metallopeptidase inhibitor 2)
- TP63 (tumor protein p63)
- VAX1 (ventral anterior homeobox 1)
- VCL (vinculin)
- WNT3 (Wnt family member 3)
- XCE (X chromosome controlling element)

Gene set: palate
The roof of the mouth separating the mouth from the nasal cavity. (BRENDA Tissue and Enzyme Source Ontology, BTO_0001779)
